Compound: PD231291
Species: Homo sapiens
Database: Probes & Drugs

Targets (5):
- CYP2C19 (cytochrome P450 family 2 subfamily C member 19): biochemical pActivity 5.5
- CYP2C9 (cytochrome P450 family 2 subfamily C member 9): biochemical pActivity 5.85
- CYP3A4 (cytochrome P450 family 3 subfamily A member 4): biochemical pActivity 5.45
- HPGD (15-hydroxyprostaglandin dehydrogenase): biochemical pActivity 4.45
- IMPA1 (inositol monophosphatase 1): biochemical pActivity 4.65
